# positive regulation of vesicle fusion

Organism: Caenorhabditis elegans
Source: Gene Ontology annotations
Aspect: biological process
Evidence codes: IBA biological aspect of ancestor

Any process that activates or increases the frequency, rate or extent of vesicle fusion.

Genes annotated directly (1):
- ccd-5 (C2 domain-containing protein): involved in, IBA

Further genes annotated to more specific terms (10):
- cla-1 (Protein clarinet)
- T27E4.1 (C2 domain-containing protein)
- snt-6 (C2 domain-containing protein)
- snt-5 (C2 domain-containing protein)
- snt-4 (C2 domain-containing protein)
- snt-1 (C2 domain-containing protein;Synaptotagmin-1)
- snt-3 (C2 domain-containing protein)
- DH11.5 (C2 domain-containing protein)
- rbf-1 (Rabphilin-1)
- snt-2 (Synaptotagmin 2)

Identifier: GO:0031340
Synonyms: up regulation of vesicle fusion; up-regulation of vesicle fusion; upregulation of vesicle fusion
Parent terms: is a positive regulation of organelle organization; is a regulation of vesicle fusion; is a positive regulation of transport
Regulates: positively regulates vesicle fusion
Child terms with annotated genes: positive regulation of synaptic vesicle fusion to presynaptic active zone membrane (10)
